# ZSCAN2 (zinc finger and SCAN domain containing 2)

Organism: Homo sapiens
Source: GTRD 20.06
Method: at least one ChIP-seq meta-cluster of the factor in the promoter, -1000 to +100 bp from the transcription start site

Bound genes (1019):
AADACP1, ABCC3, ABCD2, ABHD2, AC004803.1, AC004895.1, AC005920.1, AC007029.1, AC007849.1, AC008440.3, AC008592.2, AC008875.1, AC008897.2, AC009961.1, AC010976.1, AC015795.1, AC026401.1, AC026803.2, AC068675.1, AC069120.1, AC073508.3, AC078802.1, AC083900.1, AC092941.2, AC104662.2,
AC105450.1, AC107884.2, AC108751.4, AC120498.9, AC124067.4, AC131235.3, AC135048.3, ACAA1, ACADM, ACKR2, ACSL6, ACTN4, ACTR10, ACTRT3, ACYP2, ADAT2, ADGRF4, ADK, AFG3L1P, AGT, AHSG, AIMP1, AK6, AL023693.1, AL049840.4,
AL109614.1, AL121790.2, AL139120.1, AL161640.1, AL353708.1, AL356488.2, AL357314.1, AL359258.2, AL360012.1, AL391069.3, AL691403.2, ALDH3A2, ALG2, ALG5, ALKBH5, AMBP, AMBRA1, AMT, AMZ2, ANAPC7, ANGPTL8, ANKLE2, ANXA9, AOC4P, AP001267.1,
AP003306.1, AP005432.1, AP1G2, AP3M1, APEX1, APIP, APOA1, APOA2, APOC3, APOH, ARF6, ARHGAP11A, ARHGAP11B-DT, ARL1, ARMC8, ARSB, ASGR1, ASPSCR1, ATG13, ATOSA, ATP5MG, ATP6AP1-DT, ATP6V1C1, ATRAID, AXDND1,
BABAM2, BAG6, BATF, BCKDHA, BDH1, BICRA, BICRA-AS2, BLCAP, BNIP1, BOLA1, BRF1, BRPF1, BTK, BTNL12P, BUD31, BX284668.6, C19orf38, C19orf48P, C1QTNF6, C2orf42, C3, C4BPB, C6orf52, C6orf62, C6orf89,
C8A, C9orf43, CA12, CACTIN, CAPRIN1, CAPZA2, CARMIL1, CASP4, CCDC150, CCDC43, CCDC77, CCL20, CCN5, CCNB1IP1, CCNL1, CCNO, CCNO-DT, CCT4, CDC25C, CDC73, CDK5RAP1, CDK5RAP2, CDKN2AIP, CELSR1, CENPA,
CENPBD1P, CENPC, CENPI, CENPL, CEP350, CEP44, CEP76, CES1, CFAP107, CFAP45, CFAP95, CFAP95-DT, CFB, CHD8, CHMP3, CHN2, CHROMR, CLASP1, CLHC1, CLIC1, CLRN2, CLTC, CMTR1, CNPY2, CNTRL,
COA6, COA6-AS1, COASY, COG4, COL18A1-AS2, COMMD1, COMMD7, COMT, COX7A2L, COX7C, COXFA4, CPLX2, CPVL, CROCCP2, CS, CSPP1, CTDSP1, CTR9, CYB5A, CYP1A1, CYP4F12, DARS2, DBR1, DCAF11, DCLRE1A,
DCTN1, DDX23, DDX31, DDX39B, DDX39B-AS1, DDX47, DDX60, DECR1, DECR2, DENND10, DGAT1, DGKZ, DHRS2, DHX29, DLC1, DMXL1, DNAAF10, DNAAF19, DNAAF3, DNAJB13, DNAJC5B, DNAL4, DNMT1, DNMT3A, DNMT3B,
DNPEP, DOCK6, DOK7, DPEP2, DPH6, DPH6-DT, DRC9, DSCAM-AS1, DTNA, DYNC1LI2, DYNC1LI2-DT, DYNC2I2, DZANK1, DZIP1, EDEM2, EEPD1, EFNA1, EFNB1, EFTUD2, EHD1, EIF2S3, EIF4ENIF1, EIF4H, EMC1, ENSG00000120709,
ENSG00000144785, ENSG00000163156, ENSG00000174840, ENSG00000176654, ENSG00000184220, ENSG00000186301, ENSG00000196295, ENSG00000205464, ENSG00000205534, ENSG00000214289, ENSG00000214900, ENSG00000215154, ENSG00000218617, ENSG00000220804, ENSG00000224467, ENSG00000225650, ENSG00000226580, ENSG00000228236, ENSG00000228450, ENSG00000229473, ENSG00000230438, ENSG00000230647, ENSG00000230952, ENSG00000234816, ENSG00000240875,
ENSG00000241146, ENSG00000244167, ENSG00000244879, ENSG00000247844, ENSG00000248740, ENSG00000251131, ENSG00000251685, ENSG00000253125, ENSG00000253196, ENSG00000253257, ENSG00000253434, ENSG00000253552, ENSG00000255439, ENSG00000255507, ENSG00000255585, ENSG00000256206, ENSG00000256377, ENSG00000256566, ENSG00000257303, ENSG00000257512, ENSG00000257878, ENSG00000258658, ENSG00000259060, ENSG00000259238, ENSG00000260156,
ENSG00000260352, ENSG00000260669, ENSG00000260914, ENSG00000261886, ENSG00000262633, ENSG00000262728, ENSG00000266527, ENSG00000266904, ENSG00000267047, ENSG00000267173, ENSG00000267280, ENSG00000267532, ENSG00000272273, ENSG00000272888, ENSG00000273171, ENSG00000273654, ENSG00000273724, ENSG00000274322, ENSG00000275294, ENSG00000276470, ENSG00000277764, ENSG00000279140, ENSG00000279650, ENSG00000279799, ENSG00000279879,
ENSG00000279930, ENSG00000280057, ENSG00000281501, ENSG00000282988, EPRS1, ERC1, ERCC1, ESPN, ETV4, EXOC3L4, EXOSC5, EXOSC8, EXT1, F2, FABP1, FAM120AOS, FAM133B, FAM13A, FAM162A, FAM178B, FAM187A, FAM222B, FAM3B, FARS2, FARSB,
FBXO27, FBXO39, FBXO8, FERRY3, FGA, FGGY, FGL1, FIS1, FKBP1A, FKBP4, FKBP7, FLOT1, FMN1, FOXN3, FRA10AC1, FUT5, FXN, G6PC1, GADD45GIP1, GALK1, GARS1, GDAP2, GDF15, GEMIN4, GEMIN7,
GGA3, GGCTP1, GGNBP2, GHITM, GLB1, GLE1, GLRX2, GLT8D1, GLTPD2, GLUD1P3, GOLGA5, GORAB, GORAB-AS1, GOSR2, GPBP1L1, GPR160, GPRC5C, GPX1, GRB7, GREB1, GSTZ1, GTF2B, GTF3C3, GTF3C4, H1-2,
H1-4, H1-5, H2AC11, H2AC13, H2AC14, H2AC17, H2AC20, H2AC21, H2AC6, H2AC7, H2AC8, H2BC11, H2BC13, H2BC14, H2BC15, H2BC17, H2BC18, H2BC21, H2BC3, H2BC4, H2BC6, H2BC7, H2BC8, H2BC9, H3C12,
H4C1, H4C11, H4C12, H4C16, H4C2, H4C3, H4C4, H4C5, H4C8, HADHA, HADHB, HAL, HARBI1, HAVCR2, HCG27, HDAC8, HECTD3, HEXIM2-AS2, HEY2, HISLA, HIST1H3B, HIST1H3C, HMBOX1, HMCN1, HMGCR,
HMGCS1, HMGXB3, HMOX2, HNF1A, HNMT, HNRNPLL, HP, HPN, HPR, HS1BP3-IT1, HS2ST1, HSD17B2, HSD17B3-AS1, HSPA1B, HSPA8, HSPA9, HSPH1, HYAL3, ICE1, IFT43, IFT70B, IGF1R, IGSF23, IL1RN, IMP4,
INHA, INHBE, INTS5, INTS9, IPO13, IRGQ, IRS1, ISG20, ITFG2-AS1, ITK, JAG1, JMJD4, KANSL3, KAT2B, KCTD3, KDM1A, KIAA0319, KIAA0586, KIF5B, KLHDC10, KLHDC2, KLRK1, KRR1, LAPTM4B, LARP7,
LBX2-AS1, LDLRAD4, LFNG, LINC01016, LINC01101, LINC01124, LINC01293, LINC01770, LINC01820, LINC01843, LINC02107, LINC02363, LINC02747, LINC03064, LMAN2, LMBR1, LNCATV, LOC100288637, LOC101928565, LOC101929408, LOC101929609, LOC102467226, LOC105369728, LOC105370777, LOC105373888,
LOC107984643, LOC107986951, LOC124900229, LOC124900275, LOC124903031, LOC124903567, LOC124904039, LOC124904795, LOC646012, LONP2, LPCAT3, LRMDA, LRP10, LRR1, LRRC40, LSM5, LYRM4, LYSMD1, LYZ, MACC1, MACF1, MAPKAP1, MAPKAPK5, MAPKAPK5-AS1, MARCHF7,
MARK4, MATCAP2, MBD5, MBNL2, MDP1, MED18, MED27, MED29, MED7, MEPCE, MGME1, MGP, MGST2, MIA3, MIGA1, MIR1302-4, MIR205HG, MIR22HG, MIR3189, MIR378A, MIR4259, MIR4437, MIR4645, MIR5684, MIR5695,
MIR5707, MIR6811, MIX23, MKRN2, MNAT1, MOGAT1, MOGAT3, MON2, MRFAP1L2, MRM1, MRPL11, MRPL3, MRPL38, MRPL45, MRPL9, MRPS35, MRPS5, MRPS7, MRTO4, MSMO1, MTNAP1, MTREX, MUTYH, MYOF, N4BP2L2,
NAA80, NAP1L1, NAT10, NCAM2, NCLN, NCOR1, NDC1, NDUFA10, NEK2, NELFA, NEU1, NFE2L2, NHLRC2, NHLRC3, NHP2, NIF3L1, NIT2, NKD1, NKX3-2, NKX6-1, NME1, NME1-NME2, NME6, NMRAL1, NOP53,
NPPA-AS1, NR0B2, NR1D1, NRDE2, NRP1, NSMF, NSUN2, NSUN5, NUCKS1, NUDT13, NUFIP2, NUP205, NUP85, NVL, NXN, OARD1, OAZ3, OBSL1, OCLN, ORC4, OSGEP, PAF1, PAK1IP1, PAWR, PCBD2,
PCBP1, PCBP1-AS1, PCF11, PCGF5, PCK1, PCLO, PCM1, PDAP1, PDHX, PDZK1, PEBP1, PES1, PEX3, PFDN5, PGC, PI4KB, PIGK, PIN4, PKDCC, PKLR, PLSCR4, PNO1, POLE3, POLR2E, POLR2K,
POLR3F, POMT2, POR, POT1, POU2AF1, PPIL3, PPP1R12B, PPP1R37, PPP1R3D, PRDM10, PRKAB1, PRKCI, PROSER1, PRRC2C, PSMA1, PSMB1, PSMC3, PSMD1, PSMD12, PSMD14, PSMG2, PTCD2, PTGES2, PTGES2-DT, PUS10,
R3HDM1, RAB29, RAB31, RAB42, RABGAP1L, RABGGTB, RABL2A, RABL2B, RACK1, RAD17, RAD51AP1, RAD51B, RAD52, RAPGEFL1, RARA, RASSF4, RBBP5, RBKS, RBM23, RCC1L, RDH10, REXO1, RGN, RHOBTB3, RLIG1,
RN7SL621P, RNA5SP21, RNASE11, RNF139, RNF139-DT, RNF25, RNF43, RNU11, RNU2-63P, RNU4-2, RNU5B-1, RNU5D-1, RNU6-563P, RNU6-745P, RNU6-781P, RNU6-813P, RNVU1-27, RO60, RPL18, RPL21, RPL23, RPL23AP7, RPL23AP82, RPL35A, RPL36A,
RPL36A-HNRNPH2, RPL37A, RPL37A-DT, RPL7, RPL7L1, RPL7P30, RPN1, RPRD1B, RPS10, RPS10-NUDT3, RPS12, RPS20P25, RPS23, RPS24, RPS27A, RPS27L, RPS29, RPS2P32, RRAGC-DT, RRBP1, RREB1, RRP7A, RWDD1, RXYLT1, SARM1,
SART1, SART3, SCARNA2, SCRIB, SEC11C, SEC24A, SEC24D, SEC61B, SELENOF, SELENOP, SEMA3C, SEPSECS, SEPTIN7P2, SEPTIN7P3, SEPTIN8, SERBP1, SERPINA1, SERPINA10, SERPINA11, SETD1A, SETD4, SF3B3, SFSWAP, SGSH, SH3YL1,
SKP1, SLC16A7, SLC25A19, SLC25A21, SLC25A30, SLC25A53, SLC26A11, SLC30A6, SLC30A6-DT, SLC35A1, SLC35B1, SLC35E3, SLC38A11, SLC39A11, SLC44A2, SLC45A4, SLC51B, SLC5A6, SLCO2A1, SLCO2B1, SLCO4A1, SLCO4A1-AS1, SLX4IP, SMAD3, SMAD7,
SMARCAL1, SMARCE1, SMC2, SMG1, SMG1P5, SMG6, SMIM2-AS1, SMLR1, SNAP47, SNCAIP-AS3, SNF8, SNHG32, SNHG7, SNORA14B, SNORA21, SNORD101, SNORD118, SNORD45C, SNORD48, SNORD95, SNRNP35, SNRPF, SNRPF-DT, SNX5, SORBS3,
SORT1, SP5, SPATA4, SPCS1, SPHK1, SPHK2, SPRED2, SRD5A1, SREK1, SRI, SRRM5, SRSF11, SSUH2, ST13, ST3GAL1, ST8SIA4, STAM, STAM-DT, STAM2, STARD10, STAT6, STC2, STK36, STK40, STT3B,
STXBP5-AS1, SUCLG1, SUDS3, SUGP2, SULT6B1, SUN2, SUPT16H, SUPV3L1, SYCE2, TACR1, TAF1, TAF6L, TAF9, TAOK3, TBCK, TBL1X, TBP, TELO2, TF, TFF1, TGFBI, THADA, THSD4, TIA1, TIMM22,
TIMM9, TJP1, TLE3, TM4SF1, TM4SF1-AS1, TM9SF1, TMCO4, TMED1, TMED10, TMEM106A, TMEM109, TMEM109-DT, TMEM147, TMEM147-AS1, TMEM41A, TMEM69, TMPPE, TMT1A, TNS1, TOE1, TOMM20, TOMM20L, TOMM40, TOP2A, TPRKB,
TRAP1, TRIB1, TRIM41, TRMT11, TSN, TSNAX, TSNAX-DISC1, TSNAX-DT, TTC3, TTC33, TTC8, TTLL9, TXNRD2, UBE2I, UBE2K, UBQLN1, UBQLN1-AS1, UCHL5, UFM1, UGGT1, UGT2B10, UPF2, UPF3B, UROD, UTRN,
UVRAG, VAC14, VARS1, VAX2, VCF1, VDAC2, VKORC1, VMA22, VMP1, VNN3P, VPS26A, VPS45, VPS50, VSNL1, VTI1B, VTN, VWA7, WDR3, WDR47, WWC1, XPNPEP3, XRCC1, XRN1, Y_RNA, Z82244.2,
Z93930.3, ZBED3-AS1, ZBTB25, ZBTB35, ZBTB6, ZC4H2, ZFAND4, ZFAT, ZFHX3, ZGRF1, ZKSCAN3, ZNF112, ZNF165, ZNF169, ZNF184, ZNF224, ZNF227, ZNF234, ZNF235, ZNF285, ZNF321P, ZNF335, ZNF343, ZNF354B, ZNF37A,
ZNF37BP, ZNF383, ZNF565, ZNF56P, ZNF576, ZNF585B, ZNF609, ZNF782, ZNF79, ZNF81, ZNF813, ZNF83, ZNF891, ZRANB2, ZRANB2-DT, ZRANB3, ZSCAN5A, ZSCAN5A-AS1, ZZEF1
